# EN1 (engrailed homeobox 1)

Organism: Homo sapiens
Source: ChEA3 tissue library, urinary
Content: genes co-expressed with the factor in samples of this tissue

Co-expressed genes (300):
PYGL HOXC13 PDX1 CDX2 NKX2-8 MSX2 NXPH4 RNPEP SOX21 REEP4 EPOP MICALL1 POU2AF2 PANX2 ADORA2B PACSIN3 TFAP2C TTLL12 BAK1 GNGT1 IVL PKP3 PRMT2IP FKBPL ZNF385A
TACC3 TRIM29 PDLIM1 IER5 PRICKLE3 LYPD3 OTX1 DSC3 KMT5A PREP TRABD DLX4 CSK EFNA3 RP11-706C16.13 RHOV GJB6 NECTIN1 PTPRU ALG1L1P GTF3C5 TMEM198 ZNF296 VAX2 HNRNPA1P33
TMEM250 MRPL12 RPL8 TP73 WNT3A KRT13 NKX3-2 PRSS12 MTA2 LY6D CPOX PAX9 RP11-34P13.16 FRAT2 PAQR4 PKMYT1 TBX1 RNF126 NRARP FANCE NICOL1 GPC1 GRK6 PIK3R2 KCNK7
ADA FGFBP1 HROB KAZALD1 NOP14 WNT10A AC004951.5 PUSL1 RP11-64D22.5 KCTD5 RRM1 LETM1 ADCK2 COPS3 ALKAL1 GEMIN8P4 SH3BP1 MID1 ALDOA LHX2 HEBP2 KHSRP ZNF750 CDT1 GPR87
SREBF1 CLIC3 ANXA8 HR RPS2 NKX2-5 RAD23B WNT10B RGS19 BOP1 PLXNA1 RIPK4 MMP28 GJB5 DHFR EIF4A3 CDC45 CAPNS2 UBAC1 RADX PITX1 DSG2 SRRM3 IPPK AKT1S1
UBL4A UBE2S CDC25A PPP4C SRP68 ALYREF SNRPB PYCR3 BARHL2 GNA15 PHLDA3 CHAF1A PPP6R1 FOXC1 FASN SACK1H YDJC P2RY2 PERP GPKOW B4GALT2 GBX1 MIF RFC2 TICRR
ZNF408 THEM6 KRT19 ITGB4 AVPI1 ABCB10 MRPL37 EIF3B RNF187 TRIM16 GLE1 RIOK3 SLC1A5 ANXA8L1 PRC1 ALKBH5 NPAS1 USP39 PPP1R3D INCENP GYS1 ADISSP ZNF768 SRP9P1 WRNIP1
THAP10 ENTREP3 UBE2M SH3GL1 HSD17B1P1 BYSL CDC6 TGM5 PPP1R14B SFN PRCC NDFIP2 HNRNPAB NABP2 HOXD13 PGBDF AGAP3 RPP25 CYSRT1 RANGAP1 C9orf40 CNNM4 LBX1 MRPS34 CDCA4
BICD2 EIF4G1 CENPW PRRT4 IGKV2OR2-10 CCDC184 RARG TFAP2A COX10 TMUB1 ABT1 TCF19 CMC4 YBX3 RP11-81M19.3 PPAN NCAPD3 TIGD3 MDH2 ADAT3 PKP1 SNRPA1 BORA TOMM40 INTS14
EIF5A MCIDAS ULBP2 RELL2 SCRIB LTB4R2 NHP2 PRR7 NCAPH RCC1 TINCR RPS2P5 COMTD1 MYBL2 ARF1 HAND1 CKMT1B PEDS1-UBE2V1 RP5-1028K7.3 SYT3 GPR153 RPUSD1 MAP6D1 USH1G FEN1
HUS1B FARSA GEMIN4 FOXL2 TCFL5 DRG2 KRT17 MCM2 MLST8 TNNT3 USP5 IRX5 DCTPP1 RNF40 TK1 RNASEH2A DDX54 OAZ1 FBXL6 ASIC3 ZNF777 DIPK2A ESS2 FABP5P7 BCAP31
TCOF1 SSRP1 SMARCD2 PSMD3 DCUN1D5 BIK DLX5 HRAS ZNF689 TEDC2 DARS2 UBE2O YTHDF1 ULBP3 XRCC6 CFAP119 DNAAF5 SMCP CDCA5 FNDC10 MAP2K2 GMNN CTB-60B18.23 CCT7 GJB3
